Gene set: regulation of ubiquitin-protein transferase activity (GO:0051438)
Species: Danio rerio
Database: FishEnrichr library GO Biological Process 2018
Set type: genes annotated to a Gene Ontology biological process

Genes (11):
fem1a dcun1d1 dcun1d3 dcun1d2b si:ch1073-82l19 dcun1d5 ube2nb zer1 dcun1d2a zyg11 dcun1d4
